Gene group: Threonine peptidases (TPEPT)
Species: Drosophila melanogaster
Database: FlyBase gene groups
Identifier: FBgg0001402
Parent terms: subgroup of Peptidases (PEPT)
Child terms with annotated genes: Taspases (TASP) (1); Gamma-glutamyl transpeptidases (GGT) (4); Proteasome endopeptidases (T1P) (7); Beta-aspartyl peptidases (BASP) (1)

Taspases (TASP) (1):
- Tasp1 (Taspase 1)

Gamma-glutamyl transpeptidases (GGT) (4):
CG1492 CG17636 CG4829 Ggt-1

Proteasome endopeptidases (T1P) (7):
- Prosbeta1 (Proteasome beta1 subunit)
- Prosbeta2 (Proteasome beta2 subunit)
- Prosbeta2R1 (Proteasome beta2 subunit-related 1)
- Prosbeta2R2 (Proteasome beta2 subunit-related 2)
- Prosbeta5 (Proteasome beta5 subunit)
- Prosbeta5R1 (Proteasome beta5 subunit-related 1)
- Prosbeta5R2 (Proteasome beta5 subunit-related 2)

Beta-aspartyl peptidases (BASP) (1):
- CG7860 (uncharacterized protein)
